GTF3C2 (Homo sapiens): relations recorded in MSigDB transcription factor motif sets

GTF3C2 has its expression controlled by CEBPD; CREB1; ELK1; HNF4A; MYB; NR2F2; NRF1; OR5I1; PAX4; YY1.